Organism: Homo sapiens
Source: miEAA, GO Annotations indirect mature

microRNAs (101):
hsa-let-7b-5p hsa-miR-1226-3p hsa-miR-1227-3p hsa-miR-1229-5p hsa-miR-1270 hsa-miR-1293 hsa-miR-139-3p hsa-miR-148a-3p hsa-miR-148b-3p hsa-miR-152-3p hsa-miR-152-5p hsa-miR-15a-5p hsa-miR-15b-5p hsa-miR-16-5p hsa-miR-18a-3p hsa-miR-190a-3p hsa-miR-193b-3p hsa-miR-195-5p hsa-miR-197-3p hsa-miR-197-5p hsa-miR-19a-3p hsa-miR-19b-3p hsa-miR-24-3p hsa-miR-26a-5p hsa-miR-3132
hsa-miR-3144-5p hsa-miR-3191-3p hsa-miR-3194-3p hsa-miR-32-5p hsa-miR-323a-3p hsa-miR-326 hsa-miR-329-3p hsa-miR-330-5p hsa-miR-335-5p hsa-miR-338-3p hsa-miR-362-3p hsa-miR-363-5p hsa-miR-383-3p hsa-miR-3907 hsa-miR-3941 hsa-miR-410-3p hsa-miR-421 hsa-miR-424-5p hsa-miR-4252 hsa-miR-4257 hsa-miR-4483 hsa-miR-4524a-5p hsa-miR-4524b-5p hsa-miR-4531 hsa-miR-4651
hsa-miR-4652-5p hsa-miR-466 hsa-miR-4667-5p hsa-miR-4672 hsa-miR-4700-5p hsa-miR-4731-3p hsa-miR-4733-3p hsa-miR-4789-3p hsa-miR-4793-3p hsa-miR-4801 hsa-miR-497-5p hsa-miR-499a-5p hsa-miR-503-5p hsa-miR-505-3p hsa-miR-508-5p hsa-miR-513b-3p hsa-miR-550b-2-5p hsa-miR-5691 hsa-miR-603 hsa-miR-6074 hsa-miR-608 hsa-miR-6083 hsa-miR-615-3p hsa-miR-620 hsa-miR-628-5p
hsa-miR-637 hsa-miR-646 hsa-miR-6507-5p hsa-miR-6732-5p hsa-miR-6745 hsa-miR-6748-5p hsa-miR-6752-5p hsa-miR-6756-5p hsa-miR-6766-5p hsa-miR-6769a-5p hsa-miR-6769b-5p hsa-miR-6805-3p hsa-miR-6810-5p hsa-miR-6838-5p hsa-miR-6842-5p hsa-miR-6847-5p hsa-miR-7110-5p hsa-miR-7155-5p hsa-miR-766-3p hsa-miR-7703 hsa-miR-8065 hsa-miR-8089 hsa-miR-8485 hsa-miR-92a-3p hsa-miR-92b-3p
hsa-miR-99b-5p

microRNA set: negative regulation of G0 to G1 transition (GO:0070317)
